GO term: regulation of translation involved in cellular response to UV
Species: Sus scrofa
Database: Gene Ontology annotations
Description: Any regulation of translation that is involved in cellular response to UV.
Identifier: GO:1904803
Synonyms: regulation of protein anabolism involved in cellular response to UV; regulation of protein biosynthesis involved in cellular response to UV; regulation of protein formation involved in cellular response to UV; regulation of protein synthesis involved in cellular response to UV; regulation of translation involved in cellular response to ultraviolet light stimulus; regulation of translation involved in cellular response to ultraviolet radiation stimulus
Parent terms: is a regulation of translation; part of cellular response to UV
Aspect: biological process
Evidence codes: IEA electronic annotation

Genes annotated directly (1):
- RPL26 (ribosomal protein L26): involved in, IEA
